Disease: syphilis
Species: Drosophila melanogaster
Database: Alliance of Genome Resources disease annotations
Description: A primary bacterial infectious disease that is a sexually transmitted systemic disease, has material basis in Treponema pallidum subsp pallidum, which is transmitted by sexual contact, transmitted by blood product transfusion, transmitted by congenital method from mother to fetus or transmitted by contact with infectious lesions. If left untreated, produces chancres, rashes, and systemic lesions in a clinical course with three stages continued over many years.
Identifier: DOID:4166
Synonyms: chancre; chancres; great pox; syphilitic chancre
Parent terms: is a primary bacterial infectious disease; is a Treponemal Infections; is a Bacterial Sexually Transmitted Diseases
Evidence codes: IEA electronic annotation

Associated genes (1):
- FoxP (Forkhead box P): marker via orthology, IEA based on FOXP3 (Hsa)
